Chlormethine hydrochloride
Homo sapiens, DSigDB

Evidence: PubChem bioassay activity

Targets (6):
- CYP19A1 (cytochrome P450 family 19 subfamily A member 1): Potency 12.1723 uM
- HTT (huntingtin): Potency 11.2202 uM
- ESR1 (estrogen receptor 1): ER Potency (uM) 25.1151 uM; Potency 26.6032 uM
- AR (androgen receptor): AR Potency (uM) 31.0171 uM; Potency 38.4923 uM
- TP53 (tumor protein p53): Potency 12.5893 uM
- NFE2L2 (NFE2 like bZIP transcription factor 2): Potency 9.6688 uM; Ratio Potency (uM) 11.7141 uM; Potency 13.3322 uM; Ratio Potency (uM) 14.9589 uM
